Cowpox virus CPXV151 protein (gene: CPXV151 CDS)
Homo sapiens, Enrichr library Virus-Host PPI P-HIPSTer 2020

Set type: human proteins that interact, or are predicted to interact, with a virus or viral protein
Resource: http://phipster.org/

Genes (58):
ARRB2, ATM, BAIAP2L2, BLM, BRCA1, BTAF1, CHD1, CHD1L, CHD2, CHD4, CHD5, DDX1, DDX10, DDX18, DDX21, DDX23, DDX25, DDX27, DDX28, DDX3X, DDX41, DDX46, DDX47, DDX49, DDX5,
DDX52, DDX55, DDX56, DDX59, DHX9, EIF4A1, EIF4A3, EIF4G3, ELAVL1, EP400, ERCC6L2, GRB2, INO80, MAGOH, NDUFA9, PAICS, PDCD4, PKM, SMARCA4, SMARCA5, SMARCAD1, SMARCAL1, SRC, STAT1, STAT3,
TK1, VCP, YWHAB, YWHAE, YWHAG, YWHAQ, YWHAZ, ZRANB3
